Organism: Homo sapiens
Source: miEAA, miRTarBase mature

microRNAs (87):
hsa-miR-186-5p, hsa-miR-655-3p, hsa-miR-6890-3p, hsa-miR-3153, hsa-miR-519c-3p, hsa-miR-198, hsa-miR-19a-3p, hsa-miR-6501-5p, hsa-miR-4695-5p, hsa-miR-6741-3p, hsa-miR-3652, hsa-miR-92a-3p, hsa-miR-6883-5p, hsa-miR-519b-3p, hsa-miR-519d-3p, hsa-miR-548aj-5p, hsa-miR-1324, hsa-miR-106a-5p, hsa-miR-19b-3p, hsa-miR-1468-3p, hsa-miR-4728-5p, hsa-miR-4423-5p, hsa-miR-3187-3p, hsa-miR-1178-5p, hsa-miR-548g-5p,
hsa-miR-548n, hsa-miR-1307-3p, hsa-miR-155-5p, hsa-miR-193a-5p, hsa-miR-6797-5p, hsa-miR-130a-3p, hsa-miR-4786-5p, hsa-miR-6739-5p, hsa-miR-1182, hsa-miR-744-3p, hsa-miR-106b-5p, hsa-miR-5693, hsa-miR-4430, hsa-miR-20b-5p, hsa-miR-6733-5p, hsa-miR-4684-5p, hsa-miR-526b-3p, hsa-miR-4772-3p, hsa-miR-1303, hsa-miR-374c-5p, hsa-miR-3613-3p, hsa-miR-1251-3p, hsa-miR-588, hsa-miR-10a-5p, hsa-miR-4755-3p,
hsa-miR-6825-5p, hsa-miR-431-5p, hsa-miR-548aw, hsa-miR-575, hsa-miR-483-5p, hsa-miR-130b-3p, hsa-miR-10b-5p, hsa-miR-3135b, hsa-miR-4284, hsa-miR-301b-3p, hsa-miR-3666, hsa-miR-17-5p, hsa-miR-548s, hsa-miR-149-3p, hsa-miR-1304-3p, hsa-miR-4295, hsa-miR-6802-3p, hsa-miR-193b-5p, hsa-miR-6832-5p, hsa-miR-20a-5p, hsa-miR-4676-5p, hsa-miR-6865-3p, hsa-miR-519a-3p, hsa-miR-5584-5p, hsa-miR-3620-3p,
hsa-miR-6785-5p, hsa-miR-301a-3p, hsa-miR-454-3p, hsa-miR-1249-5p, hsa-miR-6858-3p, hsa-miR-891a-3p, hsa-miR-583, hsa-miR-4662a-5p, hsa-miR-548x-5p, hsa-miR-548f-5p, hsa-miR-93-5p, hsa-miR-4435

microRNA set: MAVS
